Kinase: PINK1 (PTEN induced kinase 1)
Species: Homo sapiens
Database: KEA3, PhosphoNetworks.rawKSI library
Content: substrates found on protein microarrays (PhosphoNetworks)

Substrates (42):
ANKS1A, ARHGAP20, ATF6, CAMKK1, CREB3, CSRP1, EIF4A2, EIF4B, FGR, FOXN3, GPBP1L1, HCLS1, HSFY1, MAGEB6, MAP4K5, MAPK7, MAPK8, MBNL3, MDFI, MLX, PDCD2, PDS5A, PGM1, PINX1, PLK1,
POLR1D, PRKCD, R3HDM2, RBM17, SFMBT1, SSX4, TERF2IP, TFPT, TRAT1, UBXN1, UHMK1, XPA, XRCC4, ZAP70, ZCCHC14, ZNF384, ZYX
